# calcium sensitive guanylate cyclase activator activity

Organism: Xenopus tropicalis
Source: Gene Ontology annotations
Aspect: molecular function
Evidence codes: IBA biological aspect of ancestor; IEA electronic annotation

Binds to and increases the activity of guanylate cyclase in response to a change in calcium ion concentration.

Genes annotated directly (1):
- guca1al (guanylate cyclase activator 1A like): enables, IEA

Genes annotated directly: enables, IBA (6):
guca1c, ncs1, LOC100379842, guca1bl, guca1b, guca1a

Identifier: GO:0008048
Parent terms: is a guanylate cyclase activator activity
